PROTON PUMP INHIBITOR
Homo sapiens, DGIdb

Targets (4):
- TNF (tumor necrosis factor): NCI
- TRPM6 (transient receptor potential cation channel subfamily M member 6): PharmGKB
- NRG1 (neuregulin 1): NCI
- IL10 (interleukin 10): NCI
